# histone deacetylation (GO:0016575)

Organism: Homo sapiens
Source: miEAA, GO Annotations indirect mature

microRNAs (776):
hsa-miR-1237-3p, hsa-miR-181c-5p, hsa-miR-590-3p, hsa-miR-6789-5p, hsa-miR-942-5p, hsa-miR-670-3p, hsa-miR-330-3p, hsa-miR-16-5p, hsa-miR-302a-3p, hsa-miR-224-3p, hsa-miR-548az-3p, hsa-miR-6516-5p, hsa-miR-3662, hsa-miR-6851-5p, hsa-miR-6764-5p, hsa-miR-501-3p, hsa-miR-4471, hsa-miR-4675, hsa-miR-8058, hsa-miR-6773-5p, hsa-miR-6875-3p, hsa-miR-877-3p, hsa-miR-4503, hsa-miR-30e-5p, hsa-miR-196a-5p,
hsa-let-7g-5p, hsa-miR-133b, hsa-miR-4300, hsa-miR-1284, hsa-miR-431-5p, hsa-miR-3187-3p, hsa-miR-5589-5p, hsa-miR-29a-5p, hsa-miR-8055, hsa-miR-632, hsa-miR-4433a-3p, hsa-miR-3119, hsa-miR-513b-5p, hsa-miR-5009-5p, hsa-miR-6728-3p, hsa-miR-5579-5p, hsa-miR-4779, hsa-miR-1260a, hsa-miR-6836-3p, hsa-miR-6783-3p, hsa-miR-1267, hsa-miR-4756-3p, hsa-miR-224-5p, hsa-miR-4749-5p, hsa-miR-202-3p,
hsa-miR-3914, hsa-miR-6779-5p, hsa-miR-6500-5p, hsa-miR-1179, hsa-miR-4330, hsa-miR-3942-5p, hsa-miR-2116-3p, hsa-miR-4665-5p, hsa-miR-522-3p, hsa-miR-217-5p, hsa-miR-6856-3p, hsa-miR-3665, hsa-miR-3179, hsa-miR-6736-5p, hsa-miR-3120-5p, hsa-miR-1343-5p, hsa-miR-6124, hsa-miR-450b-5p, hsa-miR-3151-5p, hsa-miR-4421, hsa-miR-1908-5p, hsa-miR-15b-3p, hsa-miR-3175, hsa-miR-4284, hsa-miR-211-5p,
hsa-let-7d-5p, hsa-miR-6830-3p, hsa-let-7i-5p, hsa-miR-337-3p, hsa-miR-204-3p, hsa-miR-640, hsa-miR-1271-5p, hsa-miR-2276-5p, hsa-miR-15b-5p, hsa-miR-4768-5p, hsa-miR-6849-3p, hsa-miR-6720-5p, hsa-miR-34a-5p, hsa-miR-4465, hsa-miR-1226-3p, hsa-miR-4516, hsa-miR-3156-3p, hsa-miR-520h, hsa-miR-4999-3p, hsa-miR-378a-5p, hsa-miR-5699-5p, hsa-miR-518d-5p, hsa-miR-3924, hsa-miR-6829-3p, hsa-miR-873-5p,
hsa-miR-520c-5p, hsa-miR-5681a, hsa-miR-1249-5p, hsa-miR-7151-5p, hsa-miR-30b-5p, hsa-miR-148a-3p, hsa-miR-6069, hsa-miR-92b-3p, hsa-miR-99a-5p, hsa-miR-6838-5p, hsa-miR-4703-5p, hsa-miR-1277-5p, hsa-miR-376c-3p, hsa-miR-145-5p, hsa-let-7f-2-3p, hsa-miR-1228-3p, hsa-miR-3686, hsa-miR-6512-3p, hsa-miR-331-5p, hsa-miR-603, hsa-miR-3689c, hsa-miR-1976, hsa-miR-548e-3p, hsa-miR-6825-5p, hsa-miR-548at-3p,
hsa-miR-6736-3p, hsa-miR-20b-3p, hsa-miR-298, hsa-miR-4640-5p, hsa-miR-497-5p, hsa-miR-4279, hsa-miR-125a-5p, hsa-miR-4726-3p, hsa-miR-520c-3p, hsa-miR-505-3p, hsa-miR-548t-3p, hsa-miR-6503-5p, hsa-miR-570-3p, hsa-miR-4742-3p, hsa-miR-609, hsa-miR-4723-5p, hsa-miR-211-3p, hsa-miR-4789-3p, hsa-miR-6086, hsa-miR-5006-3p, hsa-miR-5588-5p, hsa-miR-4468, hsa-miR-588, hsa-miR-548ah-5p, hsa-miR-4434,
hsa-miR-3122, hsa-miR-5088-3p, hsa-miR-5586-3p, hsa-miR-5011-5p, hsa-miR-6809-3p, hsa-miR-1273h-5p, hsa-miR-671-5p, hsa-miR-5189-3p, hsa-miR-6880-5p, hsa-miR-587, hsa-miR-766-5p, hsa-miR-3613-3p, hsa-miR-149-5p, hsa-miR-4537, hsa-miR-6747-3p, hsa-miR-550b-2-5p, hsa-miR-23b-3p, hsa-miR-4472, hsa-miR-138-5p, hsa-miR-375-3p, hsa-miR-5003-5p, hsa-miR-3196, hsa-miR-4258, hsa-miR-30d-3p, hsa-miR-29b-3p,
hsa-miR-367-5p, hsa-miR-5006-5p, hsa-miR-20b-5p, hsa-miR-1185-1-3p, hsa-miR-30a-5p, hsa-miR-10b-5p, hsa-miR-3180-3p, hsa-miR-4494, hsa-miR-4455, hsa-miR-4743-3p, hsa-miR-6739-5p, hsa-miR-4681, hsa-miR-1229-3p, hsa-miR-302b-3p, hsa-miR-183-5p, hsa-miR-181a-5p, hsa-miR-3612, hsa-miR-3163, hsa-miR-92b-5p, hsa-miR-502-3p, hsa-miR-5194, hsa-miR-5007-5p, hsa-miR-205-5p, hsa-miR-766-3p, hsa-miR-7150,
hsa-miR-96-5p, hsa-miR-6509-3p, hsa-miR-3681-3p, hsa-miR-526b-3p, hsa-miR-6133, hsa-miR-4447, hsa-miR-661, hsa-miR-4688, hsa-miR-22-3p, hsa-miR-4676-5p, hsa-miR-3143, hsa-miR-524-5p, hsa-miR-25-3p, hsa-miR-6751-3p, hsa-miR-6763-5p, hsa-miR-17-3p, hsa-miR-6886-3p, hsa-miR-765, hsa-miR-197-3p, hsa-miR-23a-5p, hsa-miR-1252-5p, hsa-miR-4667-3p, hsa-miR-4463, hsa-miR-3189-5p, hsa-miR-6726-5p,
hsa-miR-6805-3p, hsa-miR-362-3p, hsa-miR-4668-5p, hsa-miR-6770-5p, hsa-miR-206, hsa-miR-6845-3p, hsa-miR-3682-5p, hsa-miR-29c-3p, hsa-miR-423-5p, hsa-miR-3913-5p, hsa-miR-4793-3p, hsa-miR-497-3p, hsa-miR-4446-5p, hsa-miR-6814-5p, hsa-miR-4433a-5p, hsa-miR-4635, hsa-miR-4691-5p, hsa-miR-181c-3p, hsa-miR-548t-5p, hsa-miR-6734-5p, hsa-miR-5197-3p, hsa-miR-1278, hsa-miR-6776-3p, hsa-miR-518e-5p, hsa-miR-6073,
hsa-miR-1281, hsa-miR-618, hsa-miR-8073, hsa-miR-5092, hsa-miR-488-3p, hsa-miR-505-5p, hsa-miR-744-3p, hsa-miR-6794-5p, hsa-miR-676-5p, hsa-miR-548e-5p, hsa-let-7a-5p, hsa-let-7c-5p, hsa-miR-4726-5p, hsa-miR-6845-5p, hsa-miR-7111-5p, hsa-miR-4469, hsa-miR-381-3p, hsa-miR-361-3p, hsa-miR-449b-5p, hsa-let-7b-5p, hsa-miR-4731-3p, hsa-miR-6876-5p, hsa-miR-370-5p, hsa-miR-7705, hsa-miR-6780a-5p,
hsa-miR-5683, hsa-miR-6778-3p, hsa-miR-6787-5p, hsa-miR-887-5p, hsa-miR-3529-3p, hsa-miR-5693, hsa-miR-32-5p, hsa-miR-4422, hsa-miR-6870-5p, hsa-miR-938, hsa-miR-3928-3p, hsa-miR-3120-3p, hsa-miR-181b-5p, hsa-miR-221-3p, hsa-miR-3609, hsa-miR-216b-5p, hsa-miR-4729, hsa-miR-5001-3p, hsa-miR-1224-5p, hsa-miR-140-3p, hsa-miR-4751, hsa-miR-6890-3p, hsa-miR-4701-3p, hsa-miR-330-5p, hsa-miR-6824-5p,
hsa-miR-6783-5p, hsa-miR-4749-3p, hsa-miR-1914-5p, hsa-miR-4324, hsa-miR-6834-3p, hsa-miR-4639-3p, hsa-miR-1224-3p, hsa-miR-6758-3p, hsa-miR-5591-5p, hsa-miR-3664-5p, hsa-miR-4741, hsa-miR-513a-3p, hsa-miR-543, hsa-miR-124-3p, hsa-miR-10a-5p, hsa-miR-26b-5p, hsa-miR-1305, hsa-miR-4525, hsa-miR-6826-3p, hsa-miR-8059, hsa-miR-18a-5p, hsa-miR-6499-3p, hsa-miR-30e-3p, hsa-miR-888-3p, hsa-miR-6797-5p,
hsa-miR-4701-5p, hsa-miR-4695-3p, hsa-miR-6773-3p, hsa-miR-4474-5p, hsa-miR-3191-5p, hsa-miR-20a-5p, hsa-miR-4766-3p, hsa-miR-1276, hsa-miR-3689a-3p, hsa-miR-185-5p, hsa-miR-548az-5p, hsa-miR-4801, hsa-miR-548s, hsa-miR-506-5p, hsa-miR-339-5p, hsa-miR-6788-5p, hsa-miR-29a-3p, hsa-miR-6873-3p, hsa-miR-383-3p, hsa-miR-518f-5p, hsa-miR-3158-3p, hsa-miR-6817-3p, hsa-miR-4436b-5p, hsa-miR-6753-5p, hsa-miR-30a-3p,
hsa-miR-199b-5p, hsa-miR-5187-5p, hsa-miR-3150a-3p, hsa-miR-4252, hsa-miR-3154, hsa-miR-142-3p, hsa-miR-122-5p, hsa-miR-323a-5p, hsa-miR-7106-5p, hsa-miR-6878-5p, hsa-miR-500a-5p, hsa-miR-548n, hsa-miR-4504, hsa-miR-580-3p, hsa-miR-4740-3p, hsa-miR-4305, hsa-miR-627-3p, hsa-miR-1343-3p, hsa-miR-652-3p, hsa-miR-548aa, hsa-miR-548b-3p, hsa-miR-4648, hsa-miR-3663-5p, hsa-miR-4696, hsa-miR-4536-5p,
hsa-miR-4735-3p, hsa-miR-5699-3p, hsa-miR-8062, hsa-miR-3192-5p, hsa-miR-215-3p, hsa-miR-532-3p, hsa-miR-7847-3p, hsa-miR-3908, hsa-miR-4526, hsa-miR-6864-3p, hsa-miR-5000-3p, hsa-miR-6832-3p, hsa-miR-4530, hsa-miR-519d-3p, hsa-miR-4755-3p, hsa-miR-920, hsa-miR-382-5p, hsa-miR-4795-3p, hsa-miR-324-3p, hsa-miR-329-3p, hsa-miR-1913, hsa-miR-922, hsa-miR-548a-3p, hsa-miR-519c-5p, hsa-miR-6847-5p,
hsa-miR-1322, hsa-miR-4700-3p, hsa-miR-498-5p, hsa-miR-451b, hsa-miR-4670-3p, hsa-miR-4633-3p, hsa-miR-4713-5p, hsa-miR-1185-2-3p, hsa-miR-767-5p, hsa-miR-589-3p, hsa-miR-192-5p, hsa-miR-6827-5p, hsa-miR-6088, hsa-miR-6879-3p, hsa-miR-1255b-5p, hsa-miR-5696, hsa-miR-132-3p, hsa-miR-205-3p, hsa-miR-30c-1-3p, hsa-miR-4722-3p, hsa-miR-6840-3p, hsa-miR-6792-5p, hsa-miR-4659a-3p, hsa-miR-216a-5p, hsa-miR-4710,
hsa-miR-7977, hsa-miR-625-5p, hsa-miR-450a-1-3p, hsa-miR-153-5p, hsa-miR-522-5p, hsa-miR-6727-3p, hsa-miR-6811-3p, hsa-miR-3173-3p, hsa-miR-4433b-5p, hsa-miR-488-5p, hsa-miR-665, hsa-miR-657, hsa-miR-4686, hsa-miR-4745-5p, hsa-miR-216a-3p, hsa-miR-3678-3p, hsa-miR-4796-3p, hsa-miR-5698, hsa-miR-93-5p, hsa-miR-495-3p, hsa-miR-575, hsa-miR-129-5p, hsa-miR-4328, hsa-miR-3941, hsa-miR-483-3p,
hsa-miR-1255b-2-3p, hsa-miR-6759-3p, hsa-miR-125b-2-3p, hsa-miR-6855-3p, hsa-miR-4772-3p, hsa-miR-6772-5p, hsa-miR-421, hsa-miR-6127, hsa-miR-642a-5p, hsa-miR-4789-5p, hsa-miR-548f-3p, hsa-miR-202-5p, hsa-miR-126-3p, hsa-miR-222-3p, hsa-miR-6887-3p, hsa-miR-3672, hsa-miR-7855-5p, hsa-miR-574-5p, hsa-miR-523-5p, hsa-miR-410-3p, hsa-miR-6130, hsa-miR-3611, hsa-miR-7703, hsa-miR-4680-5p, hsa-miR-3925-3p,
hsa-miR-6891-5p, hsa-miR-4646-5p, hsa-miR-6743-5p, hsa-miR-125a-3p, hsa-miR-6776-5p, hsa-miR-4311, hsa-miR-663a, hsa-miR-6502-3p, hsa-miR-126-5p, hsa-miR-1184, hsa-miR-4458, hsa-miR-5088-5p, hsa-miR-6792-3p, hsa-miR-3158-5p, hsa-miR-155-3p, hsa-miR-6506-5p, hsa-miR-3972, hsa-miR-3616-3p, hsa-miR-365a-3p, hsa-miR-1238-3p, hsa-miR-4777-5p, hsa-miR-924, hsa-miR-4642, hsa-miR-4760-3p, hsa-miR-6867-5p,
hsa-miR-6865-3p, hsa-miR-4774-5p, hsa-miR-1273h-3p, hsa-miR-6734-3p, hsa-miR-767-3p, hsa-miR-3149, hsa-miR-634, hsa-miR-6823-3p, hsa-miR-23b-5p, hsa-miR-6799-5p, hsa-miR-3689d, hsa-miR-203b-3p, hsa-miR-17-5p, hsa-miR-181d-5p, hsa-miR-340-5p, hsa-miR-4423-5p, hsa-miR-26a-5p, hsa-miR-4716-3p, hsa-miR-190a-3p, hsa-miR-186-3p, hsa-miR-6762-5p, hsa-miR-1205, hsa-miR-1226-5p, hsa-miR-3915, hsa-miR-874-3p,
hsa-miR-548at-5p, hsa-miR-19b-3p, hsa-miR-4436a, hsa-miR-3606-3p, hsa-miR-6816-5p, hsa-miR-4652-3p, hsa-miR-6795-3p, hsa-miR-4287, hsa-miR-1-3p, hsa-miR-4753-3p, hsa-miR-4733-3p, hsa-miR-519a-5p, hsa-miR-29b-2-5p, hsa-miR-1914-3p, hsa-miR-548c-3p, hsa-miR-195-5p, hsa-miR-455-3p, hsa-miR-3689b-3p, hsa-miR-3141, hsa-miR-6129, hsa-miR-3660, hsa-miR-4667-5p, hsa-miR-4778-5p, hsa-miR-4510, hsa-miR-4797-5p,
hsa-miR-554, hsa-miR-30b-3p, hsa-miR-186-5p, hsa-miR-559, hsa-miR-664b-3p, hsa-miR-519b-5p, hsa-miR-1248, hsa-miR-6782-5p, hsa-miR-181a-2-3p, hsa-miR-675-5p, hsa-miR-4533, hsa-miR-6742-3p, hsa-miR-6134, hsa-miR-6738-5p, hsa-miR-1915-3p, hsa-miR-4684-5p, hsa-miR-1199-5p, hsa-miR-491-3p, hsa-miR-3137, hsa-miR-3674, hsa-miR-4528, hsa-miR-6892-3p, hsa-miR-875-3p, hsa-miR-367-3p, hsa-miR-6501-3p,
hsa-miR-188-3p, hsa-miR-491-5p, hsa-miR-939-5p, hsa-miR-4511, hsa-miR-103a-3p, hsa-miR-3153, hsa-miR-1255a, hsa-miR-5191, hsa-miR-1323, hsa-miR-3934-3p, hsa-miR-342-3p, hsa-miR-329-5p, hsa-miR-744-5p, hsa-miR-5703, hsa-miR-324-5p, hsa-miR-4481, hsa-miR-6508-3p, hsa-miR-659-3p, hsa-miR-34a-3p, hsa-miR-204-5p, hsa-miR-6749-3p, hsa-miR-296-3p, hsa-let-7f-5p, hsa-miR-199a-5p, hsa-miR-6722-5p,
hsa-miR-4435, hsa-miR-548ar-3p, hsa-miR-1275, hsa-miR-150-5p, hsa-miR-326, hsa-miR-6090, hsa-miR-615-3p, hsa-miR-146a-5p, hsa-miR-8070, hsa-miR-2467-3p, hsa-miR-155-5p, hsa-miR-4282, hsa-miR-4761-5p, hsa-miR-6131, hsa-miR-3180, hsa-miR-140-5p, hsa-miR-148b-3p, hsa-miR-4708-5p, hsa-miR-7158-3p, hsa-miR-4485-5p, hsa-miR-182-5p, hsa-miR-3605-5p, hsa-miR-1304-3p, hsa-miR-7-5p, hsa-miR-4294,
hsa-miR-363-3p, hsa-miR-338-3p, hsa-miR-30c-5p, hsa-miR-335-3p, hsa-miR-6075, hsa-miR-143-3p, hsa-miR-6789-3p, hsa-miR-4509, hsa-miR-302c-5p, hsa-miR-4499, hsa-miR-8485, hsa-miR-18b-5p, hsa-miR-4755-5p, hsa-miR-5004-5p, hsa-miR-3139, hsa-miR-4476, hsa-miR-28-5p, hsa-miR-579-3p, hsa-miR-302b-5p, hsa-miR-1193, hsa-miR-6724-5p, hsa-miR-4513, hsa-miR-6801-5p, hsa-miR-1183, hsa-miR-4443,
hsa-miR-3148, hsa-miR-6730-5p, hsa-miR-4700-5p, hsa-miR-4787-5p, hsa-miR-496, hsa-miR-9-5p, hsa-miR-377-5p, hsa-miR-3667-3p, hsa-miR-4466, hsa-miR-4802-5p, hsa-miR-4758-3p, hsa-miR-4527, hsa-miR-429, hsa-let-7e-5p, hsa-miR-513c-3p, hsa-miR-6782-3p, hsa-miR-3184-5p, hsa-miR-423-3p, hsa-miR-486-3p, hsa-miR-128-3p, hsa-miR-4687-5p, hsa-miR-4707-3p, hsa-miR-106b-5p, hsa-miR-147b-3p, hsa-miR-548m,
hsa-miR-6868-3p, hsa-miR-3934-5p, hsa-miR-3140-3p, hsa-miR-4720-5p, hsa-miR-6767-3p, hsa-miR-218-5p, hsa-miR-2114-3p, hsa-miR-221-5p, hsa-miR-141-5p, hsa-miR-6733-5p, hsa-miR-4711-3p, hsa-miR-6791-3p, hsa-miR-6501-5p, hsa-miR-424-5p, hsa-miR-6833-3p, hsa-miR-1470, hsa-miR-4524a-3p, hsa-miR-24-3p, hsa-miR-619-5p, hsa-miR-6748-3p, hsa-miR-5681b, hsa-miR-4744, hsa-miR-7110-3p, hsa-miR-302d-5p, hsa-miR-106a-5p,
hsa-miR-98-5p, hsa-miR-4293, hsa-miR-526a-5p, hsa-miR-19a-3p, hsa-miR-1202, hsa-miR-4706, hsa-miR-4251, hsa-miR-373-3p, hsa-miR-4446-3p, hsa-miR-508-5p, hsa-miR-4261, hsa-miR-346, hsa-miR-6513-5p, hsa-miR-100-5p, hsa-miR-4768-3p, hsa-miR-4746-3p, hsa-miR-6787-3p, hsa-miR-3649, hsa-miR-18a-3p, hsa-miR-708-5p, hsa-miR-92a-3p, hsa-miR-5010-5p, hsa-miR-1288-5p, hsa-miR-1260b, hsa-miR-200c-3p,
hsa-miR-520d-5p, hsa-miR-4659b-3p, hsa-miR-4288, hsa-miR-6794-3p, hsa-miR-30c-2-3p, hsa-miR-142-5p, hsa-miR-15a-5p, hsa-miR-548ay-3p, hsa-miR-1297, hsa-miR-8085, hsa-miR-1296-5p, hsa-miR-548ap-3p, hsa-miR-4314, hsa-miR-511-5p, hsa-miR-6746-3p, hsa-miR-331-3p, hsa-miR-3194-3p, hsa-miR-5582-3p, hsa-miR-449a, hsa-miR-3692-3p, hsa-miR-3162-3p, hsa-miR-873-3p, hsa-miR-4721, hsa-miR-4678, hsa-miR-583,
hsa-miR-4770, hsa-miR-484, hsa-miR-650, hsa-miR-548av-3p, hsa-miR-4685-3p, hsa-miR-4500, hsa-miR-335-5p, hsa-miR-5691, hsa-miR-215-5p, hsa-miR-4799-3p, hsa-miR-2392, hsa-miR-4448, hsa-miR-6731-5p, hsa-miR-92a-2-5p, hsa-miR-21-5p, hsa-miR-548as-3p, hsa-miR-1262, hsa-miR-4427, hsa-miR-210-5p, hsa-miR-4278, hsa-miR-5586-5p, hsa-miR-193b-3p, hsa-miR-338-5p, hsa-miR-3065-5p, hsa-miR-8089,
hsa-miR-3152-5p
